Gene set: lipid transport (GO:0006869)
Species: Saccharomyces cerevisiae
Database: YeastEnrichr library GO Biological Process 2018
Set type: genes annotated to a Gene Ontology biological process

Genes (32):
CSR1, DAN1, DMO1, FAA1, FAA4, HES1, KES1, MDM10, MDM12, MDM34, MDM35, MMM1, OSH2, OSH3, OSH6, OSH7, PDR11, PDR16, PDR17, PRY1, PRY2, PRY3, PXA1, RSB1, SAM37,
SEC14, SFH5, SWH1, UPS1, UPS2, UPS3, YBT1
